KCTD3
Homo sapiens, miEAA, NPInter precursor

microRNAs (3):
hsa-mir-30c-1 hsa-mir-194-2 hsa-mir-6766
